# Steroid biosynthesis

Organism: Homo sapiens
Source: miEAA, miRPathDB KEGG mature

microRNAs (3):
hsa-miR-125b-5p, hsa-miR-335-5p, hsa-miR-7156-3p
